# beta-N-acetylhexosaminidase activity

Organism: Candida parapsilosis CDC317
Source: Gene Ontology annotations
Aspect: molecular function
Evidence codes: IEA electronic annotation

Catalysis of the hydrolysis of terminal non-reducing N-acetyl-D-hexosamine residues in N-acetyl-beta-D-hexosaminides.

Genes annotated directly (1):
- HEX1 (Hex1p): enables, IEA

Identifier: GO:0004563
Parent terms: is a hexosaminidase activity
